Organism: Drosophila melanogaster
Source: TFLink, small- and large-scale evidence

Targets (627):
CG42361 msps mfrn Vps39 Naa15-16 B52 CG8569 CG32221 mRpL48 MKP-4 Fbxo42 l(3)72Dn CCT8 Grx3 Hel89B sol Lcp9 CG32452 RpL32 NTPase Crag CG42724 Rack1 CG3008 CG42488
CG15891-RA PIG-U CG14005 Syt7 Pbp95 Sfmbt adp Acox57D-p AIMP1 TfIIA-L Srrm234 ast CG11362 YME1L c(2)M Rrp5 Rop NSD mRpL9 CG13760-RB for pix BigH1 Hrs Sps2
jb CG8950 Mitofilin CG3902 CG7369 Sgf29 CG42588 oxt RpS5a mus312 Aats-lys-RC CG42671 Adhr Smyd5 CG5846 Grip84 Ptx1 CG5339 lwr Act5C Kr-h2 tlk-RC msl-2 Ifrd1 Rae1
CG43273 CG11839-RA CG17776 Hmgcr CG1662 tamo Psa-RC CG31367-RA Psa CG13689 CG1677 rdgA Mgat2 COX8 PAN2 Fim-RD MED19 Dis3 MED14 CG5274 skd I-2 CG14235-RA IPIP CHES-1-like
Hr96 koko Vps36 AP-1sigma IFT52 Txl mTerf5 udd ALiX CG7974 ash2 Sirt2 CG14967-RA CHES-1-like-RB Polr2K rswl RpS30 wap lap Gpat4 PAPLA1 Clp rod VhaAC39-1 dind
ssh puf PGAP2 tea schlank Dpm2 mri Als2 CG13807 Pus10 CG17163 CG5116 CG10286 Sec3 CG10405 Nle ND-49 CG32147 CG5439 CG13698 ZAP3 Cadps CG6282 oys RpL24-like
IKKbeta Nap1 Usp2 garz Pop1 CG10973 CG10438 CG8020 Fim gft-RB CG7536 Larp4B Vps16A CG2991 Pk92B-RC AP-1mu CG4042 smo ChLD3 Spn88Eb CG10338 CG14200-RA CG42360 CG12849 Dd
Sfxn2 Sxl Buffy lncRNA:CR32368 CG14829 Rab18 kraken CG32705 CG30427-RC Galk CG9599 CG3104 Rad17-RA CG8289 CCT3 CG7168 CG31546 S gkt XNP CG2059 Isha pit CG11257 CG32452-RB
gcl Arfrp1 me31B CG15347-RB CSN8 COX7CL eIF6 mdy slmo DCAF12 alpha-Man-Ib CG8924 ATPsynbeta Ide CG42307 NP15.6 vsg CG11999 l(2)k09848 barc RagA-B Su(Tpl) Prat kat80 mRpL35
ATPsyngamma RfC38 CSN7 e(r) SelR CG7943 WASp CG15533-RA SIDL Keap1 RabGGTb RpS28a w Tbc1d22 GatC PolG2 CG12211 Hsc70-5 CG12077-RA CG6700 STUB1 CG13760 Pka-R2 san BOD1
Rpp20 CG11076 CG4199 Gmppa CG31232 Adf1 CG5916 CG14767 CG10353 scu Hrb98DE l(2)05714 gw jagn CG11149 CG7849 CG2807 IscU 14-3-3zeta CG8132 l(1)G0020 CG8531 COX6B Polr3K cactin
GAPcenA Seipin CG15347 CG7564 Argp CG12818 Pus7 CG12384 CG3732 Csk btz px caly Prx6a dmt CG4291 glo CG10859 Zcchc7 eIF2Bdelta RpS21 eIF2Bepsilon Sgt CG17068 beta-Spec
Psf1 cid Sf3b1 Aladin Tgs1 Plp Ltn1 east Nmd3 Klp64D Gp93 RpS9 fh CG10147 Sar1 CG14408 mRpL39 mRpS14 RpLP0-like CG30091 CG33786-RA Prp3 Ocrl RpL35-RA Cfp1
pan Dph4 CG10343 CG3777 Mms19 E3 Nin Pde11 MTA1-like CG10353-RD kz NiPp1 CG13742 CG8298 Pex11c Set8 nopo CG10324 CG7394 RpS20 Capr Nmnat Pex12 CG6454 Pp4-19C
CG17370-RC CG30427 Pdhb Rnb TTLL12 UQCR-C2 Fadd HSPC300 CG5877 CG7071 IntS6 CG30414-RA Adh Rad17 CG2712 Klp10A Prx6005-RA Blos1 EMC6 px-RC Fim-RC kcc ND-B14 Dref AP-2mu
thoc6 CG7130 CG1910 CG11839 RpL4 mRpL17 Rm62 CG11257-RA CG12170 ItgaPS5 CG42361-RA sstn GC1 SmD1 Rev1 CG32625 CG32108-RA exd Vav Spec2 Zdhhc8 CG11699 rno Dark DCTN6-p27
lqfR Oga CG33932 SppL CG7747 HERC2 Wdr37 ash1 cv mbc-RA RhoGAP68F CG42374-RA mrn Dis3-RA CG10274 Bem46 CG32763-RA Hmu PEK Dlc90F Arl2 CG14767-RB ari-2 CG11008-RA Trl
ND-75 GlnRS mod Top1 CG12204 squ CG9997 inc l(2)k10201 Ube3a Pss Tmem214 SEC61G1 Bug22 velo Pfrx Pdss2 CG34117-RA Prp19 RtGEF sofe CG9784 Taf6 CG13018 Nedd4
M1BP RpL35 Mcm7 CG30091-RA krz RhoBTB CG45049 CG1840 mRpL16 SMC5 pcm Psa-RA Ask1 FoxK RpL22 dgt5 PPP1R15 Nup98-96 AP-1sigma-RA Prosbeta3 dome gukh Naa20A kuk-RB Rip11
mRpL42 kuk Cyp6a22 CG12016 Mob2 CG30349 Su(var)3-7 Pino Pkc98E PolZ2 Arp3 HPS1 CG14079 Cap-H2-RB Zip102B asrij Ice1 CG8446 east-RB MESK2 Tim9a CG3156 Atg2 Hmu-RA Rab39
CG4820 capt Hecw yata CG5880 RpL34b PIG-C CG7728 corolla Trmt6 Usp20-33 Ccm3 CG4686 Prosbeta4 moi CG1998 spn-A lin CG17385 Tlk CG34117 Bx42 ArgRS CG10904 rad50
CG33941 Hsl CG3163 Ank Taf10b CG9117 mam CG13097 XRCC1 gbb CG32782-RC TfIIB CG1809 Cul3 cerv Ubc10 puml Tailor temp CG17574 CG8043 Pfrx-RA Cap-H2 vir Ugt316A1
IntS3 CG17078 CG14408-RC LysRS mbc pst-RE Ark-RB ogre wdn CG13001 Su(var)2-HP2 Prosbeta2 syd Ankrd49 CG14200 CG12659 Snrk Bulli zpg CG14795 Sec16 SdhC CG15533 Muted CG15460-RC
Rap1 CG12325 CHES-1-like-RA Gen wda qkr58E-1 CG1440 CG32685-RC pns VhaM9.7-b Vha68-1 CG15460-RB Chi Gfat2 KLHL18 LeuRS-m CG10376 Ddx1 Naprt pst Pur-alpha btz-RB Lipt1 CG8097 mip130
CG8578 BCAS2 Fpps CG3045 Las PIG-N CG1647 CG15892 Chd1 Mov10 hob Srp68 ABCD spas mats sta CG5276 Srp54 CG7222 Polr1A Meics CG6928 Polr2H CG14339 Nup153
spn-E l(2)05714-RB

Transcription factor: lid (Lysine demethylase 5)
